# developmental pigmentation

Organism: Drosophila melanogaster
Source: Gene Ontology annotations
Aspect: biological process
Evidence codes: IBA biological aspect of ancestor; IC inferred by curator; IEA electronic annotation; IEP expression pattern; IMP mutant phenotype; TAS traceable author statement

The developmental process that results in the deposition of coloring matter in an organism, tissue or cell.

Genes annotated directly (11):
- b (black): involved in, TAS PMID:12957543
- hh (hedgehog): involved in, TAS PMID:12957543
- Hn (Henna): involved in, IEA
- y (yellow): involved in, IEP PMID:11934851; TAS PMID:12957543; IMP PMID:16272418
- yellow-f (yellow-f): involved in, IC PMID:12164780; TAS PMID:12957543; IEA
- ple (pale): involved in, TAS PMID:12957543; IEA
- ATP7 (ATP7): involved in, IMP PMID:16251357
- Trhn (Tryptophan hydroxylase neuronal): involved in, IEA
- p (pink): involved in, IBA
- yellow-f2 (yellow-f2): involved in, IC PMID:12164780; TAS PMID:12957543; IEA
- bi (bifid): involved in, TAS PMID:12957543

Further genes annotated to more specific terms (55):
DhpD, alpha-Man-IIb, ry, Ddc, Hexo1, ninaD, Cnx99A, pn, rdhB, ca, sdk, bab1, cn, santa-maria, CG14562, se, e, g, cd, alpha-Man-IIa, HPS4, Ype, pinta, ninaB, Abd-B,
Duox, Socs36E, stw, car, dsx, dor, Rab32, fdl, Culd, w, PAPLA1, or, roh, speck, rb, t, v, cl, ninaA, pr, Blos3, Xport-A, eya, ninaG, EMC3,
bw, st, Pu, ovo, Burs

Identifier: GO:0048066
Parent terms: is a pigmentation
Child terms with annotated genes: eye pigment precursor transport (4); pigment metabolic process involved in developmental pigmentation (30); cuticle pigmentation (14); eye pigmentation (38); sex-specific pigmentation (3); pigment cell differentiation (10)
